Organism: Homo sapiens
Source: DisGeNET, all sources
Class: Disease or Syndrome

Score below 0.1, mostly text-mined (42):
TNNI3, C20orf181, ACE, REN, ACE2, AVP, BAX, BCL2, BSG, CASP3, CHGA, CX3CR1, EPHA2, EXTL3, GPT, HMOX1, HP, HSPA4, HSP90AA1, IL1B, IL6, CXCL8, LCN2, MMP9, NOS3,
PCYT1A, PITX3, PLAT, PPIA, PTX3, CX3CL1, SELE, TNF, TTR, CTPP, PGRMC1, SIRT2, MIR134, MIR221, MIR27A, MIR27B, CERNA3

Disease: Acute pulmonary embolism
UMLS: C2882221
